# autosomal dominant hypocalcemia 2

Organism: Danio rerio
Source: Alliance of Genome Resources disease annotations
Evidence codes: IEA electronic annotation

An autosomal dominant hypocalcemia that has material basis in heterozygous mutation in the G protein subunit alpha 11 gene (GNA11) on chromosome 19p13.

Associated genes (2):
- gna11a (G protein subunit alpha 11a): implicated via orthology, IEA based on GNA11 (Hsa), Gna11 (Mmu)
- gna11b (G protein subunit alpha 11b): implicated via orthology, IEA based on GNA11 (Hsa), Gna11 (Mmu)

Identifier: DOID:0090108
Synonyms: HYPOC2
Parent terms: is a autosomal dominant hypocalcemia
